eukaryotic 80S initiation complex
Mus musculus, Gene Ontology annotations

A protein complex composed of the large and small ribosomal subunits, methionyl-initiatior tRNA, and the capped mRNA. The initiator tRNA is positioned at the ribosomal P site at the AUG codon corresponding to the beginning of the coding region.

Identifier: GO:0033291
Parent terms: is a translation initiation complex
Aspect: cellular component
Evidence codes: IDA direct assay

Genes annotated directly (1):
- Rpl38 (ribosomal protein L38): part of, IDA PMID:21529712
